Organism: Homo sapiens
Source: Probes & Drugs

Targets (7):
- GAA (alpha glucosidase): biochemical pActivity 4.45
- MEN1 (menin 1): biochemical pActivity 4.9
- GLA (galactosidase alpha): biochemical pActivity 4.55
- APP (amyloid beta precursor protein): biochemical pActivity 8.02
- KMT2A (lysine methyltransferase 2A): biochemical pActivity 4.9
- RORC (RAR related orphan receptor C): biochemical pActivity 5.68
- FFP: biochemical pActivity 4.4

Compound: BTA-1
